NR2F1 (nuclear receptor subfamily 2 group F member 1)
Homo sapiens, ChEA3 tissue library, retina

Content: genes co-expressed with the factor in samples of this tissue

Co-expressed genes (300):
NKX3-2, SHOX2, CDC42EP3, PRR16, PRSS23, RP11-100G15.7, SPOCK1, NRP1, MMP2, SIX1, NR2F2, PCDHGA11, FOXS1, RUNX2, LPCAT2, IFNA1, IFNWP19, KCNK2, ANTXR2, CSF1, TRAM2, COL13A1, ELL2, VEGFC, CALHM2,
PKD2, MTMR11, ALG1L6P, GLIS1, FAP, TMEM263, HTATSF1P2, ETV1, SFRP1, ZCCHC24, ATOH8, FAM20C, FOXD1, CAMK1G, FTH1P15, INHBA, ALX1, UBA7, VIM, POGLUT3, ASAP2, HEXIM1, SYNC, FAM114A1, NMT2,
AC234582.2, TGFB1I1, UCN2, RIN1, KLHL5, ZDHHC20, PSMD4P1, MYOF, NAV1, SH3RF1, ADAM12, SYCE2, TICAM2, SNRPEP4, ZMIZ1, PML, DCBLD1, CFAP45, KANK2, CLMP, ERLIN1, TPM4, CAV1, PDLIM7, ITGB1,
VCAN, CCBE1, PXDN, CREB3L1, ALCAM, GLIPR1, ARL4C, LXN, CMTM6, RARG, CBLN3, RAB10, CCR7, UBLCP1, STK17A, PLK2, NMU, EMP3, CCDC71L, CUL4B, FRMD6, PCNPP3, ADAMTSL1, ARHGAP18, ARTN,
RPS6KA2, DNAJC25-GNG10, EHD2, PYROXD2, CASP1, DYSF, TP53, LRP12, ADAMTS12, GBP3, GJD3, KCNIP3, AXL, RP11-550F7.1, MYLK, TMEM171, VAMP5, OPN3, SEC24D, STAT6, VPS26A, ECM1, LAMA4, CAPN2, HTR7P1,
PMS2P10, RP11-761N21.2, FHIP2A, SPEG, FHL3, RP11-989E6.13, TWIST1, GLT8D2, UGDH, AHRR, RP11-373E16.1, CCNJL, IFNE, CITED2, SRPX, PARVA, SH3BP4, PAPSS2, RASSF9, ACTR2, DOCK1, RAB27B, VCL, CCDC9B, DAB2,
PTGES3P1, CBR3, CDH13, GNAI2, OLFML2A, KCTD10, IKBKE, SHLD2P3, CHRDL1, ISCA1P1, TNS2, TRIOBP, DAMA-236L13.20, MAMSTR, IGFBP6, FAM86DP, HGSNAT, MSRB3, TAX1BP3, ANO10, TRIM8, CFL1, FBXL7, BNC2, DENND10P1,
CGB8, FN1, CDK2AP1, MLPH, CMKLR2, NEXN, FOXC2, PDCD1LG2, RHOJ, PCDHGC5, DCBLD2, EDEM1, AFAP1, RP11-1070B7.2, PLPP4, KCTD4, ULK4P3, RHBDF1, CASP6, FLOT1, DOK1, GALNT7, BAG3, ARAP3, NMI,
CCDC190, ZNF703, SRPX2, ELK3, HSPB1P1, BAX, STC2, IQCJ-SCHIP1, GBP1, TWIST2, MSMP, ZNF603P, RP11-432B6.3, RGS4, DBN1, STX2, PCED1B, PDLIM1P4, ANXA2, SGCB, DLG1, RP11-101E5.7, TAGLN2, VEPH1, ITGA5,
RP11-10K17.3, TMOD3, GAS6, STK17B, ATP8B1, RP11-544O24.2, RP11-261C10.7, GIP, CSPG4, PLAC1, LAMC1, ACTN4, CTXN1, LMNA, SH3RF3, MOXD1, C12orf75, TLR4, AC093724.2, RASA3, IFNA8, RP11-77K12.1, FHL2, SRSF9P1, EIF2AK4,
TRIM62, SUSD5, SYNJ2, APPL2, PLAT, LMO7, PHLDA1, FRMD4A, SLC26A4, CLCF1, GCNT1, CNN2P9, RPS26P6, UACA, AKR1B10, SEPTIN10, FHOD1, LIMS1, IFNA13, GALNT16, KRT81, RP11-8H2.1, ARF4, DNMBP, BGLAP,
RP13-128O4.3, CH17-140K24.5, LGALS1, ID3, SRF, ABC13-48559800H2.1, THBS1, FOSL1, HTR1D, TSLP, CCN1, S100A3, SELPLG, EVC, SLC20A1, TPM1, P2RX6P, DSTN, SPOCD1, QSOX1, RP11-101E3.5, FAM167B, MYL6, TM4SF1, TMEM255B
